Organism: Mus musculus (genes given as human orthologs)
Source: Harmonizome dataset MPO Gene-Phenotype Associations
Set type: phenotype
Association: gene-phenotype associations from phenotyping studies of knockout mice
Measurement: association by various assays depending on phenotype

Genes (120):
- PXMP2 (peroxisomal membrane protein 2)
- OXTR (oxytocin receptor)
- BMAL1 (basic helix-loop-helix ARNT like 1)
- CEBPD (CCAAT enhancer binding protein delta)
- FOXB1 (forkhead box B1)
- STAT6 (signal transducer and activator of transcription 6)
- KDM4B (lysine demethylase 4B)
- KSR1 (kinase suppressor of ras 1)
- RGN (regucalcin)
- BARX2 (BARX homeobox 2)
- FGF5 (fibroblast growth factor 5)
- PTPRF (protein tyrosine phosphatase receptor type F)
- CAV1 (caveolin 1)
- GFRA2 (GDNF family receptor alpha 2)
- RXFP1 (relaxin family peptide receptor 1)
- GUSB (glucuronidase beta)
- STAT5A (signal transducer and activator of transcription 5A)
- MYSM1 (Myb like, SWIRM and MPN domains 1)
- DDR1 (discoidin domain receptor tyrosine kinase 1)
- MED1 (mediator complex subunit 1)
- MC5R (melanocortin 5 receptor)
- TMEM79 (transmembrane protein 79)
- MSX2 (msh homeobox 2)
- EGFR (epidermal growth factor receptor)
- PGR (progesterone receptor)
- CCNE1 (cyclin E1)
- FARP2 (FERM, ARH/RhoGEF and pleckstrin domain protein 2)
- GAL (galanin and GMAP prepropeptide)
- MRTFA (myocardin related transcription factor A)
- CSN1S1 (casein alpha s1)
- FGF10 (fibroblast growth factor 10)
- BTN1A1 (butyrophilin subfamily 1 member A1)
- TIMP3 (TIMP metallopeptidase inhibitor 3)
- MFGE8 (milk fat globule EGF and factor V/VIII domain containing)
- LMNA (lamin A/C)
- CTNNB1 (catenin beta 1)
- CYBC1 (cytochrome b-245 chaperone 1)
- GPAT4 (glycerol-3-phosphate acyltransferase 4)
- KRT76 (keratin 76)
- EDAR (ectodysplasin A receptor)
- CSN3 (casein kappa)
- AGAP2 (ArfGAP with GTPase domain, ankyrin repeat and PH domain 2)
- BSX (brain specific homeobox)
- XDH (xanthine dehydrogenase)
- DSG3 (desmoglein 3)
- ZDHHC21 (zDHHC palmitoyltransferase 21)
- CCR10 (C-C motif chemokine receptor 10)
- SLC30A4 (solute carrier family 30 member 4)
- KALRN (kalirin RhoGEF kinase)
- ELOVL3 (ELOVL fatty acid elongase 3)
- RASSF9 (Ras association domain family member 9)
- TNFRSF11A (TNF receptor superfamily member 11a)
- TNFSF11 (TNF superfamily member 11)
- ZDHHC13 (zDHHC palmitoyltransferase 13)
- ATP7B (ATPase copper transporting beta)
- CLOCK (clock circadian regulator)
- TBK1 (TANK binding kinase 1)
- DGAT1 (diacylglycerol O-acyltransferase 1)
- INHBB (inhibin subunit beta B)
- XIAP (X-linked inhibitor of apoptosis)
- LEPR (leptin receptor)
- MPZL3 (myelin protein zero like 3)
- JCHAIN (joining chain of multimeric IgA and IgM)
- BDNF (brain derived neurotrophic factor)
- HR (HR lysine demethylase and nuclear receptor corepressor)
- CSN2 (casein beta)
- MTA2 (metastasis associated 1 family member 2)
- NOS2 (nitric oxide synthase 2)
- GHRHR (growth hormone releasing hormone receptor)
- RB1 (RB transcriptional corepressor 1)
- TRPC4AP (transient receptor potential cation channel subfamily C member 4 associated protein)
- TP53 (tumor protein p53)
- VGF (VGF nerve growth factor inducible)
- ESR2 (estrogen receptor 2)
- THRSP (thyroid hormone responsive)
- ITPR3 (inositol 1,4,5-trisphosphate receptor type 3)
- GJA1 (gap junction protein alpha 1)
- CCND1 (cyclin D1)
- OXT (oxytocin/neurophysin I prepropeptide)
- PYGO2 (pygopus family PHD finger 2)
- NSUN2 (NOP2/Sun RNA methyltransferase 2)
- MAGED1 (MAGE family member D1)
- ERBB3 (erb-b2 receptor tyrosine kinase 3)
- PRLR (prolactin receptor)
- SLC6A3 (solute carrier family 6 member 3)
- MYO6 (myosin VI)
- C8orf44-SGK3 (C8orf44-SGK3 readthrough)
- PFKL (phosphofructokinase, liver type)
- SCD (stearoyl-CoA desaturase)
- NEURL1 (neuralized E3 ubiquitin protein ligase 1)
- SIRT1 (sirtuin 1)
- LRIG1 (leucine rich repeats and immunoglobulin like domains 1)
- ROBO1 (roundabout guidance receptor 1)
- ID2 (inhibitor of DNA binding 2)
- NF1 (neurofibromin 1)
- EDA (ectodysplasin A)
- BRCA1 (BRCA1 DNA repair associated)
- PLIN2 (perilipin 2)
- NME1 (NME/NM23 nucleoside diphosphate kinase 1)
- TRPV1 (transient receptor potential cation channel subfamily V member 1)
- ZNF613 (zinc finger protein 613)
- LALBA (lactalbumin alpha)
- STAT5B (signal transducer and activator of transcription 5B)
- CSF1 (colony stimulating factor 1)
- CTSV (cathepsin V)
- HOXC6 (homeobox C6)
- KRT17 (keratin 17)
- LIF (LIF interleukin 6 family cytokine)
- LYST (lysosomal trafficking regulator)
- CHUK (component of inhibitor of nuclear factor kappa B kinase complex)
- NTF4 (neurotrophin 4)
- B4GALT1 (beta-1,4-galactosyltransferase 1)
- GFRA1 (GDNF family receptor alpha 1)
- PLG (plasminogen)
- AREG (amphiregulin)
- DSG4 (desmoglein 4)
- RAD18 (RAD18 E3 ubiquitin protein ligase)
- GATA3 (GATA binding protein 3)
- CEBPB (CCAAT enhancer binding protein beta)
- ELF5 (E74 like ETS transcription factor 5)

Set: abnormal skin adnexa physiology
any functional anomaly of the tissue or structures associated with or embedded in the skin such as hair and hair follicles, sweat glands, sebaceous glands and claws or nails (Mammalian Phenotype Ontology, MP_0010680)
Link: http://www.informatics.jax.org/searches/Phat.cgi?id=MP:0010680
